Organism: Homo sapiens
Source: ChEA3 tissue library, lung
Content: genes co-expressed with the factor in samples of this tissue

Co-expressed genes (300):
AC008694.3 VN1R87P PROP1 DUSP8P2 RP1-142F18.2 LLNLF-136C3.1 SLC25A6P1 OR4G11P U40455.1 NF1P7 OR52E3P RP11-290L1.6 RP11-191L9.5 REXO1L8P GSTA10P GPR45 DPPA5 MED15P6 CYP1D1P PCDH8P1 DUSP8P1 AC019178.3 TGM6 TMEM252 TNRC18P3
ACTR3BP6 THAP12P6 RP5-837O21.2 GARIN1B RP11-54D18.2 AC026369.1 NLRP4 RP11-417L14.1 PRAMEF33 DUX4L9 POU4F2 RLIMP2 SLC22A7 RS1 RP11-333A23.2 SH2D7 CCDC179 POU3F3 SPATA31D1 GAPDHP52 RP4-791K14.2 RP11-1223D19.5 MEIOSIN PLEKHG7 UCP3
SPDYE7P NOXRED1 HAO2 KCNS2 GABRA1 RPL23AP35 TRAF6P1 ENPP7 AC060834.2 OR7E37P RP11-159K7.1 ANKRD20A9P GJA3 LHFPL3 NAA11 GDF5-AS1 PHB1P9 PRODH2 MTCO1P24 MTND4P20 TRDN R3HDM2P2 RBBP8P1 AC026271.5 CCKBR
RP11-350E12.5 FOXI2 ANKRD34A TUBAL3 UPP2 DUX4 AFF2 MYO16 PMEL HS3ST4 AC096664.1 CHRD RP11-15K19.2 DPEP3 GPR3 STAR OPRL1 SETP22 CDC42P6 NTNG2 EPHA6 RFX6 IFNL3P1 MEIG1 ADAMTS18
GDF7 MYL11 PFN4 RP1-296G17.3 GS1-309P15.4 UCN3 LMOD2 SLC16A11 RD3 RP11-329N22.2 RP11-321N4.5 AC004019.10 MAFA GAD2 STK32B OR7E148P HS3ST3B1 KRTAP4-16 RP11-885B4.2 WDR87 DLX3 ERLIN2 FLRT1 MDGA2 ARK2C
CDH13 SUCLG2P4 AC009487.6 TNFRSF17 KLF15 RP5-928E24.4 SLITRK2 FZD10 SHANK1 CLEC6A ZNF837 AC112198.1 DGKI MAGED4 DPF1 ZNF48 NOVA1 AICDA CBARP EXOC3L4 RPS2P45 P3H3 AC008686.1 RASA4B NR1H4
TBR1 SAMD14 PNCK PROCA1 ABC7-42418200C9.1 FOXO3B PAK5 ADCYAP1R1 RIPPLY3 RAB26 POM121L9P OTOA BCL10 FOXF2 ATP8A2 PCBD2 RP11-638L3.4 GDF11 AC004386.4 CLEC12B ELOVL4 SKIDA1 CRB1 VSX1 PPIAL4G
CTD-2062F14.2 MICA ADPRHL1 DSTNP1 YBX1P10 MAGED4B PHACTR3 AC092638.2 ASIC4 SMO IBA57 FAM110D RP11-252A24.2 GXYLT2 SH2D5 MESP2 VSIG8 FOXB1 SKOR2 MIR9-1HG SENP2 RP13-608F4.5 UBE3D AQR BSN
DKK3 SMURF2 SYCP3 ZNF492 DCAKD TEX2 KB-1980E6.2 AC083899.1 MRAS NANOGP1 CCNJ NAIF1 TMPRSS11B CXXC4 PPP1R14BP3 ZFP28 FAM171B CHRM2 ANGPT4 CSPG5 PHF21B BRSK2 FBXL7 VXN ANO4
NID2 DLX6 NR2F1 ADRB1 MOBP KDM3B INCA1 FIGNL2 XKR6 AC074141.3 GAN FAM197Y8 SYT12 NRG2 LMNTD1 SCARF2 GPR176 FAM180B STRN3 RPLP0P2 TUSC1 CLIP2 MFGE8 ADGRA2 CRIPT
ZNF969P PXYLP1 ZNF582 CCL16 MSX1 SNX18P12 KPNA3 CELF5 SORCS1 FOXL1 SEPTIN11 RP11-333E13.4 DDHD2 GRIA4 TSLIG3B HINT3 EFEMP2 TCEANC CFAP251 AHRR OR8B5P KLHL22 CLIP3 OSTM1 RP11-175B9.3
FOXD1 OAZ3 COL12A1 NUDT11 MXRA8 JPH3 TRMT9B AFMID FIS1 SYDE1 DNAJB5P1 HOXB6 TIMP2 LOX USP27X KLHL25 BNIP3P37 RCN1P2 COL6A2 C16orf95 RND2 LRP12 FSTL1 FZD7 CORO2B

Transcription factor: PURG (purine rich element binding protein G)
